microRNA set: positive regulation of axon regeneration (GO:0048680)
Species: Homo sapiens
Database: miEAA, GO Annotations mature

microRNAs (3):
- hsa-miR-222-3p
- hsa-miR-221-3p
- hsa-miR-431-5p
